Set: Breast HMEpC BTO:0002178 HMEpC R3-1
Species: Homo sapiens
Database: Enrichr library ProteomicsDB 2020
Set type: proteins with high abundance in a cell line or tissue by mass spectrometry
Resource: https://www.proteomicsdb.org/

Genes (328):
ACLY, S100A10, DYNC1LI2, DDX6, MFGE8, ATP5MF, PLS3, ANXA3, GSTP1, ITPKC, TUBB6, MED31, KRT6A, RPS6KB1, TBX3, LAMA3, RNH1, HSD17B10, TOLLIP, NRAS, IGSF3, DYNLRB1, PYCARD, DDT, FBP1,
STX16, MCTS1, ACTR3, TPI1, CSNK2B, MRC2, CTNNA2, PZP, TRERF1, KRT16, ITPA, PHF12, MYO1B, STK11IP, LARP6, PBXIP1, ACTB, FN1, PCMT1, UBE2C, USP40, FLNB, NOTCH3, CASZ1, SERPINB5,
LATS1, CRYAB, MVK, LUM, EEF1G, FASN, DNPEP, CA2, FABP5, STRAP, MANSC1, TAGLN, SERPINA7, TUBA4A, TPD52L1, RHOC, DHX32, ACTR2, EPS8L2, TTC21B, PGRMC1, ADAT1, ARF1, INPP4B, APRT,
RPL9P8, FAAP100, COPZ1, HTRA1, PFN1, STC2, SEMA3C, FAP, RPS3, TLR7, KIF13A, RPS26, DYNC1I1, KRT17, CNIH4, PRDX5, TNRC18, MMP14, POLI, HEATR6, EIF3B, FBXO2, ITIH2, KDM4A, DPYSL4,
PPP1R14C, SENP6, CALML3, EDC4, RPL12, VPS37A, TTPAL, AHNAK, ANXA2, CLTC, CAPN1, BLVRB, TRMU, GCSH, ZFYVE9, ARL15, DNAH10, GAPDH, PCK2, NRBP2, SEPHS2, SRM, PHF21A, RPL23, RTKN,
GFUS, EIF1, FCER1G, SLC31A1, BID, TPCN1, CDA, LTA4H, RGL2, PPDPF, PTPRK, PYGL, DOP1B, CASP14, DMD, NAGLU, EVI5, SPR, LDHA, PGK1, NPEPPS, SELENOM, OSTC, TGFBI, DSC3,
MAPKAP1, BARD1, KRT15, SURF4, PYGM, TTLL12, PSMB3, COMT, IFITM3, ATP11B, LAMC2, FIS1, REST, S100A9, PSMG3, TMEM205, TBC1D2, DSC1, DTD2, CMPK1, ME1, TSPAN1, HPS5, LMTK2, CDC37L1,
PDE4D, TNRC6C, EPPK1, YIF1A, CA12, SIK2, PRSS3, SLC30A6, SDSL, DHCR7, SNX14, DOLPP1, AHDC1, TTL, ARHGAP39, ABAT, CAPNS1, LYST, DSP, CSPP1, ZBTB2, UBQLN4, WDR47, EPC2, PYGB,
CDH3, SFN, CFL1, ZBTB44, NBEAL1, XYLB, ABHD4, F3, ATG5, HSP90AB2P, SEC14L2, ITGB6, SLC3A2, CTSC, KRT9, C6orf120, LAMB3, TIGAR, TMEM165, KRT14, SPRR1B, ARMC5, WIPI1, VPS26A, PDLIM1,
TMED2, EOGT, BTF3, PHPT1, SCAMP1, HACL2, TUBB3, EEF1B2, CEP164, ASNS, GNPNAT1, SIRPA, UBA1, NME2, PSMB1, ESPN, CARHSP1, CNN2, S100A2, CRK, STARD13, IVL, GAA, NAF1, RAB3A,
LGALSL, COPE, AFAP1L2, TIMP3, RPS8, KDM6A, SREBF2, XPOT, KLC3, ZDHHC3, UFM1, PEBP1, ACAT2, EPC1, SCD5, ITGB8, TUBAL3, TUBB4A, KRT5, EEF1A2, PSMF1, ADISSP, LPCAT2, ACOT7, IRF6,
ALDH1A3, BCOR, TAX1BP3, NAXE, IVNS1ABP, PNP, BPGM, SERPINF1, PRDM15, TNC, SENP8, SNX33, GPNMB, PCBD2, TUBA1C, SNRPD1, GTF2IRD1, PLXNA2, UBQLN2, TSPYL2, TCP11L1, RPS4X, GPI, PSMA2, GDI2,
ARHGAP1, CBFA2T2, CAND1, GSTZ1, KRT4, RPLP0, ACTBL2, UBE2N, COL17A1, NEO1, SGSM3, PPA1, PTPA, PON2, SDF2, HSPB8, FBXO11, TMED7, NAP1L1, MAST4, ERO1A, BRPF3, DCAF10, HSPB1, TP53I3,
PSMA5, NDEL1, ITGAV
